# protein localization to synapse

Organism: Gallus gallus
Source: Gene Ontology annotations
Aspect: biological process
Evidence codes: IBA biological aspect of ancestor; IEA electronic annotation

Any process in which a protein is transported to, and/or maintained at the synapse, the junction between a nerve fiber of one neuron and another neuron or muscle fiber or glial cell.

Genes annotated directly (4):
- BSN (bassoon presynaptic cytomatrix protein): involved in, IBA; IEA
- COLQ (collagen like tail subunit of asymmetric acetylcholinesterase): involved in, IEA
- PCLO (piccolo presynaptic cytomatrix protein): involved in, IBA; IEA
- RELN (reelin): involved in, IEA

Genes annotated directly: involved in, IBA (6):
- DLG1 (discs large MAGUK scaffold protein 1)
- DLG2 (discs large MAGUK scaffold protein 2)
- DLG3 (discs large MAGUK scaffold protein 3)
- RIC1 (RIC1 homolog, RAB6A GEF complex partner 1)
- STAU1 (staufen double-stranded RNA binding protein 1)
- STAU2 (staufen double-stranded RNA binding protein 2)

Further genes annotated to more specific terms (28):
- STX3 (syntaxin 3)
- ERBB4 (erb-b2 receptor tyrosine kinase 4)
- GRIP2 (glutamate receptor interacting protein 2)
- C1QL2 (complement component 1, q subcomponent-like 2)
- ERBB2 (erb-b2 receptor tyrosine kinase 2)
- LHFPL4 (LHFPL tetraspan subfamily member 4)
- LRRC7 (leucine rich repeat containing 7)
- CACNG3 (calcium voltage-gated channel auxiliary subunit gamma 3)
- ZDHHC12 (zinc finger DHHC-type containing 12)
- C1QL3 (complement C1q like 3)
- CACNG2 (calcium voltage-gated channel auxiliary subunit gamma 2)
- GRIP1 (glutamate receptor interacting protein 1)
- VPS35 (VPS35 retromer complex component)
- SCRIB (scribble planar cell polarity protein)
- MAP1A (microtubule associated protein 1A)
- NRXN3 (neurexin 3)
- NSG1 (neuronal vesicle trafficking associated 1)
- A0A8V1ABB1
- NETO1 (neuropilin and tolloid like 1)
- NETO2 (neuropilin and tolloid like 2)
- RAPSN (receptor associated protein of the synapse)
- LGI1 (leucine rich glioma inactivated 1)
- EXOC4 (exocyst complex component 4)
- NRXN1 (neurexin 1)
- RAB11A (RAB11A, member RAS oncogene family)
- VWC2 (von Willebrand factor C domain containing 2)
- RAB8A (RAB8A, member RAS oncogene family)
- HSPB1 (heat shock protein family B (small) member 1)

Identifier: GO:0035418
Synonyms: protein localisation to synapse
Parent terms: is a protein localization to cell junction
Child terms with annotated genes: protein localization to postsynapse (25); gephyrin clustering involved in postsynaptic density assembly (3); protein localization to presynapse (4)
